Organism: Drosophila melanogaster
Source: FlyBase phenotype annotations (phenotypic class, or the anatomical structure affected)

Genes whose perturbation gives this phenotype (1):
- fzr (fizzy-related): fzr<ie28> (dorsal closure stage) PMID:29898917

Phenotype: mating projection actin fusion focus
